posterior midgut primordium
Drosophila melanogaster, FlyBase phenotype annotations (phenotypic class, or the anatomical structure affected)

The primordium that will develop into the posterior midgut of both larva and adult. This forms from the endodermal component of the amnioproctodeal invagination when it undergoes an epithelial-to-mesenchymal transition during stage 10 and so becomes distinct from the hindgut primordium with which it was previously contiguous. This primordium forms two lobes that extend laterally on either side of the yolk. During early stage 11, the interstitial cell precursors delaminate from the tip of the primordium. During stage 11/12 the precursors of the adult posterior midgut become distinct and the remaining primordium undergoes a mesenchymal to epithelial transition after which (during stage 12) fusion of anterior and posterior midgut primordia begins, forming the fused midgut primordium.

Identifier: FBbt:10005329
Parent terms: is a embryonic/larval midgut primordium; is a posterior endoderm derivative; part of late extended germ band embryo

Genes whose perturbation gives this phenotype (9):
- cta (concertina): cta<2> (maternal effect) PMID:2492966; cta<3> (maternal effect) PMID:2492966; cta<4> (maternal effect) PMID:2492966; 2 more
- fog (folded gastrulation): fog<4> PMID:1299365; fog<4>
- LanB2 (Laminin B2): LanB2<knod> PMID:21387145
- mys (myospheroid): mys<11> (germline clone) PMID:10529432
- RhoGEF2 (Rho guanine nucleotide exchange factor 2): RhoGEF2<04291> (germline clone, maternal effect) PMID:9436986
- sna (snail): sna<18> PMID:8306879; sna<6> PMID:8306879
- tor (torso): tor<rv66> (maternal effect) PMID:8306879; tor<rv66> PMID:1299365; tor<8> (maternal effect) PMID:2492966; 7 more
- trk (trunk): trk<2> (maternal effect) PMID:2492966; trk<4> (maternal effect) PMID:2492966; trk<1> (maternal effect) PMID:2492966; 3 more
- twi (twist): twi<1> PMID:8306879; twi<ey53> PMID:8306879; twi<RY50> PMID:8306879
